Phenotype: inactive phase variant
Species: Caenorhabditis elegans
Database: WormBase phenotype annotations
Description: The period during which the animal is less likely to lay eggs is not typical compared with control animals, based on the analysis of the distribution of the log intervals of egg-laying events.
Identifier: WBPhenotype:0001066
Parent terms: is a egg laying phases variant

Genes whose perturbation gives this phenotype (3):
- cat-4 (GTP cyclohydrolase 1): (allele) WBPaper00003951
- flp-1 (SQPNFLRF-amide): (allele) WBPaper00003951
- goa-1 (Guanine nucleotide-binding protein G(o) subunit alpha): (allele) WBPaper00003951
